Organism: Caenorhabditis elegans
Source: Gene Ontology annotations
Aspect: biological process
Evidence codes: IMP mutant phenotype

Genes annotated directly (2):
- egl-21 (Carboxypeptidase E): involved in, IMP PMID:12657671
- fat-3 (Delta(6)-fatty-acid desaturase fat-3;Fatty acid desaturase domain-containing protein): involved in, IMP PMID:14625390

GO term: acetylcholine secretion, neurotransmission
The regulated release of acetylcholine by a cell. The acetylcholine acts as a neurotransmitter that acts in both the peripheral nervous system (PNS) and central nervous system (CNS).
Identifier: GO:0014055
Parent terms: is a neurotransmitter secretion; is a acetylcholine secretion; part of synaptic transmission, cholinergic
